Organism: Homo sapiens
Source: Harmonizome
curated annotations of genes with biological processes

## acetylcholine uptake
Genes: SLC18A3

## transcription elongation-coupled chromatin remodeling
Genes: CDK9, GLYR1, IWS1, SART3, SUPT6H, USP15

## negative regulation of hh target transcription factor activity
Genes: ENPP1

## 3-keto-sphinganine metabolic process
The chemical reactions and pathways involving 3-keto-sphinganine, a derivative of sphinganine with a ketone group at C3. It is an intermediate in the synthesis of sphingosine. (Gene Ontology, GO_0006666)
Genes: KDSR

## malate transport
Genes: SLC25A10

## positive regulation of adenylate cyclase-activating G protein-coupled receptor signaling pathway
Genes: GSK3A, MRAP, MRAP2, NANOS1, POMC, PRKCA

## malate transmembrane transport
Genes: SLC25A10

## transcription initiation at mitochondrial promoter
Genes: POLRMT, TFAM, TFB1M, TFB2M

## positive regulation of mitochondrial DNA replication
Any process that increases the rate, frequency or extent of the process in which new strands of DNA are synthesized in the mitochondrion. (Gene Ontology, GO_0090297)
Genes: ENDOG, SSBP1

## carnitine shuttle
The transfer of acyl groups to and from acyl-CoA molecules to form O-acylcarnitine, which can exchange across the mitochondrial inner membrane with unacylated carnitine. (Gene Ontology, GO_0006853)
Genes: CPT1A, CPT1B, CPT2, SLC25A20

## positive regulation of nuclear cell cycle DNA replication
Any process that activates or increases the frequency, rate or extent of The DNA-dependent DNA replication that occurs in the nucleus of eukaryotic organisms as part of the cell cycle. (Gene Ontology, GO_0010571)
Genes: ATRX, CDC7, DBF4, DBF4B, INO80, WIZ

## glycerol-3-phosphate shuttle
Genes: GPD2

## G protein-coupled adenosine receptor signaling pathway
Genes: ADORA2A, ADORA3, GNAI2

## nuclear cell cycle DNA replication initiation
Genes: GINS3, MCM3, MCM4, MCM7, POLA1

## negative regulation of protein processing involved in protein targeting to mitochondrion
Any process that stops, prevents or reduces the frequency, rate or extent of protein processing involved in protein targeting to mitochondrion. (Gene Ontology, GO_1903217)
Genes: LRRK2

## negative regulation of translational elongation
Any process that stops, prevents, or reduces the frequency, rate or extent of translational elongation. (Gene Ontology, GO_0045900)
Genes: CPEB2, CPEB3, RACK1, SHFL

## positive regulation of hepatocyte growth factor receptor signaling pathway
Any process that activates or increases the frequency, rate or extent of hepatocyte growth factor receptor signaling pathway. (Gene Ontology, GO_1902204)
Genes: ESM1

## negative regulation of CREB transcription factor activity
Any process that stops, prevents, or reduces the frequency, rate or extent of the activity of the transcription factor CREB. (Gene Ontology, GO_0032792)
Genes: ADGRG3, EIF2AK4, FOXP3, LOC102724428

## regulation of brain-derived neurotrophic factor receptor signaling pathway
Genes: BDNF, SLC2A4

## positive regulation of epidermal growth factor-activated receptor activity
Any process that activates or increases the frequency, rate or extent of EGF-activated receptor activity. (Gene Ontology, GO_0045741)
Genes: ADAM17, FBXW7

## epidermal growth factor receptor ligand maturation
Genes: MEP1A

## positive regulation of antigen processing and presentation of peptide antigen
Any process that activates or increases the frequency, rate, or extent of antigen processing and presentation of peptide antigen. (Gene Ontology, GO_0002585)
Genes: PYCARD, TREM2

## positive regulation of platelet-derived growth factor receptor-beta signaling pathway
Genes: HIP1, HIP1R

## negative regulation of antigen processing and presentation of endogenous peptide antigen via MHC class I
Genes: HFE

## positive regulation of iron ion import across plasma membrane
Genes: IFNG

## response to iron(II) ion
Any process that results in a change in state or activity of a cell or an organism (in terms of movement, secretion, enzyme production, gene expression, etc.) as a result of an iron(II) ion stimulus. (Gene Ontology, GO_0010040)
Genes: ACO1, SNCA

## positive regulation of iron ion transmembrane transport
Genes: HEPH, IFNG

## iron ion export across plasma membrane
Genes: SLC40A1

## peptide modification
The covalent alteration of one or more amino acid residues within a peptide, resulting in a change in the properties of that peptide. (Gene Ontology, GO_0031179)
Genes: GGT1, MYCBP2, PGLYRP2

## negative regulation of regulatory T cell differentiation
Any process that stops, prevents, or reduces the rate of differentiation of regulatory T cells. (Gene Ontology, GO_0045590)
Genes: CTLA4, IRF1, LAG3, MDK, TNFSF4


Collection: GO Biological Process Annotations 2025
